Voltage-gated potassium channel Kv4.1 (KCND1)
Therapeutic Target Database, literature-reported target

Gene: KCND1
Synonyms: Voltage-gated potassium channel subunit Kv4.1; Potassium voltage-gated channel subfamily D member 1
Class: Voltage-gated ion channel
Function: Pore-forming (alpha) subunit of voltage-gated rapidly inactivating A-type potassium channels. May contribute to I(To) current in heart and I(Sa) current in neurons. Channel properties are modulated by interactions with other alpha subunits and with regulatory subunits.

Drugs by highest clinical status
Investigative: [14C]TEA (blocker (channel blocker))
